Compound: PD229525
Species: Homo sapiens
Database: Probes & Drugs

Targets (8):
- ALDH1A1 (aldehyde dehydrogenase 1 family member A1): biochemical pActivity 6.05
- MAPK1 (mitogen-activated protein kinase 1): biochemical pActivity 5.5
- CYP1A2 (cytochrome P450 family 1 subfamily A member 2): biochemical pActivity 6.1
- CYP2C19 (cytochrome P450 family 2 subfamily C member 19): biochemical pActivity 5.35
- RORC (RAR related orphan receptor C): biochemical pActivity 5.55
- ALOX15 (arachidonate 15-lipoxygenase): biochemical pActivity 4.8
- CYP2C9 (cytochrome P450 family 2 subfamily C member 9): biochemical pActivity 5.65
- MAPT (microtubule associated protein tau): biochemical pActivity 5.45
